alpha,alpha-trehalase activity
Pseudomonas aeruginosa PAO1, Gene Ontology annotations

Catalysis of the reaction: alpha,alpha-trehalose + H2O = 2 D-glucose.

Identifier: GO:0004555
Parent terms: is a trehalase activity
Aspect: molecular function
Evidence codes: IBA biological aspect of ancestor; IEA electronic annotation

Genes annotated directly (1):
- treA (trehalase): enables, IEA; IBA
